# voltage-gated sodium channel activity involved in cardiac muscle cell action potential

Organism: Rattus norvegicus
Source: Gene Ontology annotations
Aspect: molecular function
Evidence codes: IBA biological aspect of ancestor; IEA electronic annotation; IMP mutant phenotype; ISO sequence orthology; ISS sequence or structural similarity

Enables the transmembrane transfer of a sodium ion by a voltage-gated channel through the plasma membrane of a cardiac muscle cell contributing to the depolarization phase of an action potential. A voltage-gated channel is a channel whose open state is dependent on the voltage across the membrane in which it is embedded.

Genes annotated directly (5):
- Scn2b (sodium voltage-gated channel beta subunit 2): enables, IEA; ISO
- Scn4b (sodium voltage-gated channel beta subunit 4): enables, ISO
- Scn5a (sodium voltage-gated channel alpha subunit 5): enables, IMP PMID:29457789; ISS; IBA; IEA; 1 more
- Scn10a (sodium voltage-gated channel alpha subunit 10): enables, IBA
- Scn3b (sodium voltage-gated channel beta subunit 3): enables, IEA; ISO

Identifier: GO:0086006
Parent terms: is a voltage-gated sodium channel activity
Child terms with annotated genes: voltage-gated sodium channel activity involved in AV node cell action potential (1); voltage-gated sodium channel activity involved in bundle of His cell action potential (1); voltage-gated sodium channel activity involved in Purkinje myocyte action potential (1); voltage-gated sodium channel activity involved in SA node cell action potential (1)
